# amino acid binding

Organism: Canis lupus familiaris
Source: Gene Ontology annotations
Aspect: molecular function
Evidence codes: IEA electronic annotation

Binding to an amino acid, organic acids containing one or more amino substituents.

Genes annotated directly: enables, IEA (5):
AGXT ASS1 OTC CAD DDAH1

Further genes annotated to more specific terms (22):
- CASTOR1 (cytosolic arginine sensor for mTORC1 subunit 1)
- GCLC (glutamate-cysteine ligase catalytic subunit)
- GLDC (glycine decarboxylase)
- GLRA1 (glycine receptor alpha 1)
- GLRA2 (glycine receptor alpha 2)
- GLRA3 (glycine receptor alpha 3)
- GLRA4 (glycine receptor alpha 4)
- GLRB (glycine receptor beta)
- GNMT (glycine N-methyltransferase)
- GPR143 (G protein-coupled receptor 143)
- GRIN1 (glutamate ionotropic receptor NMDA type subunit 1)
- GRIN2B (glutamate ionotropic receptor NMDA type subunit 2B)
- GRIN3A (glutamate ionotropic receptor NMDA type subunit 3A)
- GRM7 (glutamate metabotropic receptor 7)
- NOS2 (nitric oxide synthase 2)
- SESN1 (sestrin 1)
- SESN2 (sestrin 2)
- SESN3 (sestrin 3)
- SLC7A6 (solute carrier family 7 member 6)
- THNSL2 (threonine synthase like 2)
- TM4SF5 (transmembrane 4 L six family member 5)
- UBR1 (ubiquitin protein ligase E3 component n-recognin 1)

Identifier: GO:0016597
Parent terms: is a binding
Child terms with annotated genes: glycine binding (9); glutamate binding (2); arginine binding (4); L-leucine binding (4); serine binding (2); L-DOPA binding (1); L-tyrosine binding (1)
